# GOBP_NEGATIVE_REGULATION_OF_VIRAL_TRANSCRIPTION

Organism: Homo sapiens
Source: MSigDB 2026.2.Hs, GO biological process

negative regulation of viral transcription

Members (6):
- ZFP36 (ZFP36 zinc finger CCCH-type)
- UBP1 (upstream binding protein 1)
- LARP7 (La ribonucleoprotein 7, transcriptional regulator)
- HEXIM1 (HEXIM P-TEFb complex subunit 1)
- SP100 (SP100 nuclear body protein)
- IFITM3 (interferon induced transmembrane protein 3)

Exact source: GO:0032897
